Organism: Mus musculus
Source: Mouse Genome Informatics, Mammalian Phenotype annotations of single-gene genotypes

Genes whose perturbation gives this phenotype (37):
- Immp2l (IMP2 inner mitochondrial membrane peptidase-like (S. cerevisiae)): Immp2l<Tg(Tyr)979Ove>/Immp2l<Tg(Tyr)979Ove> PMID:18094351
- Esr1 (estrogen receptor 1 (alpha)): Esr1<tm1.1Gust>/Esr1<tm1.1Gust> PMID:22800760
- Stra8 (stimulated by retinoic acid gene 8): Stra8<tm1.1Nbg>/Stra8<tm1.1Nbg> PMID:18799790
- Fanca (Fanconi anemia, complementation group A): Fanca<tm1Faw>/Fanca<tm1Faw> PMID:10915769
- Kiss1 (KiSS-1 metastasis-suppressor): Kiss1<tm1Coll>/Kiss1<tm1Coll> PMID:17563351
- Ewsr1 (Ewing sarcoma breakpoint region 1): Ewsr1<tm1Sblee>/Ewsr1<tm1Sblee> PMID:17415412
- Spo11 (SPO11 initiator of meiotic double stranded breaks): Spo11<tm1.1Gvpc>/Spo11<tm1.1Gvpc> PMID:23870400
- Helq (helicase, POLQ-like): Helq<Gt(RRF112)Byg>/Helq<+> PMID:24005329
- Foxl2 (forkhead box L2): Foxl2<tm1Tre>/Foxl2<tm1Tre> PMID:14736745; Foxl2<tm4(cre)Tre>/Foxl2<tm4(cre)Tre> PMID:20005806
- Kl (klotho): Kl<kl>/Kl<kl> PMID:9363890
- Tbpl2 (TATA box binding protein like 2): Tbpl2<tm1.1Lzt>/Tbpl2<tm1.1Lzt> PMID:19759265
- Slx4 (SLX4 structure-specific endonuclease subunit): Slx4<tm1a(EUCOMM)Wtsi>/Slx4<tm1a(EUCOMM)Wtsi> PMID:21240276
- Apc (APC, WNT signaling pathway regulator): Apc<Min>/Apc<+> PMID:11215675
- Syce3 (synaptonemal complex central element protein 3): Syce3<tm1Rben>/Syce3<tm1Rben> PMID:21637789
- Lhcgr (luteinizing hormone/choriogonadotropin receptor): Lhcgr<tm1Hht>/Lhcgr<tm1Hht> PMID:11145748; Lhcgr<tm1Zmlei>/Lhcgr<tm1Zmlei> PMID:11145749
- Vdr (vitamin D (1,25-dihydroxyvitamin D3) receptor): Vdr<tm1Ska>/Vdr<tm1Ska> PMID:9241280
- Npc1 (NPC intracellular cholesterol transporter 1): Npc1<m1N>/Npc1<m1N> PMID:15105438
- Egr1 (early growth response 1): Egr1<tm1Pch>/Egr1<tm1Pch> PMID:9440815
- Zglp1 (zinc finger, GATA-like protein 1): Zglp1<tm1Eem>/Zglp1<tm1Eem> PMID:16982049
- Gja1 (gap junction protein, alpha 1): Gja1<tm4Kwi>/Gja1<tm4Kwi> PMID:15282340
- Taf4b (TATA-box binding protein associated factor 4b): Taf4b<tm1Rtj>/Taf4b<tm1Rtj> PMID:11557891
- Gdf9 (growth differentiation factor 9): Gdf9<tm1Zuk>/Gdf9<tm1Zuk> PMID:8849725
- Cga (glycoprotein hormones, alpha subunit): Cga<tm1Sac>/Cga<tm1Sac> PMID:7544315
- Vgf (VGF nerve growth factor inducible): Vgf<tm1Srjs>/Vgf<tm1Srjs> PMID:10433265
- Irs2 (insulin receptor substrate 2): Irs2<tm1.1With>/Irs2<tm1.1With> PMID:17329594
- Csf2 (colony stimulating factor 2 (granulocyte-macrophage)): Csf2<tm1Ard>/Csf2<tm1Ard> PMID:10684813
- Cyp27b1 (cytochrome P450, family 27, subfamily b, polypeptide 1): Cyp27b1<tm1Dgo>/Cyp27b1<tm1Dgo> PMID:11416220
- Mcm8 (minichromosome maintenance 8 homologous recombination repair factor): Mcm8<tm1.1Geno>/Mcm8<tm1.1Geno> PMID:22771120
- Fshb (follicle stimulating hormone beta): Fshb<tm1Zuk>/Fshb<tm1Zuk> PMID:9020850
- Lhb (luteinizing hormone beta): Lhb<tm1Kmr>/Lhb<tm1Kmr> PMID:15569941
- Fshr (follicle stimulating hormone receptor): Fshr<tm1Mha>/Fshr<tm1Mha> PMID:10803590; Fshr<tm1Saco>/Fshr<tm1Saco> PMID:9811848; Fshr<tm1Saco>/Fshr<tm1Saco> PMID:11089565
- Arid5b (AT-rich interaction domain 5B): Arid5b<tm1Pjh>/Arid5b<tm1Pjh> PMID:11483573
- Fads2 (fatty acid desaturase 2): Fads2<tm1Wst>/Fads2<tm1Wst> PMID:19172737
- Fzd1 (frizzled class receptor 1): Fzd1<tm1.1Boer>/Fzd1<tm1.1Boer> PMID:22954793
- Zcwpw1 (zinc finger, CW type with PWWP domain 1): Zcwpw1<em1Kliu>/Zcwpw1<em1Kliu> PMID:31453335
- Esr2 (estrogen receptor 2 (beta)): Esr2<tm1.1Gust>/Esr2<tm1.1Gust> PMID:25848008
- Kiss1r (KISS1 receptor): Kiss1r<tm1Coll>/Kiss1r<tm1Coll> PMID:14573733

Phenotype: absent mature ovarian follicles
absence of ovarian follicles that are ready for ovulation and present a blanched spot (the follicular stigma) where the graafian follicle is about to rupture on the surface of the ovary; a first maturation (meiotic) division of the primary oocyte usually occurs just prior to rupture of the follicle
Identifier: MP:0001132
Synonyms: absence of mature ovarian follicles
Parent terms: is a abnormal ovarian folliculogenesis; is a decreased mature ovarian follicle number
